GPALPP1 (Homo sapiens): relations recorded in MSigDB transcription factor motif sets

GPALPP1 has its expression controlled by CREB1; E4F1; GABPA; GABPB2.